phosphatidylcholine catabolic process (GO:0034638)
Mus musculus, miEAA, GO Annotations indirect mature

microRNAs (6):
- mmu-miR-1192
- mmu-miR-3081-3p
- mmu-miR-340-5p
- mmu-miR-3470b
- mmu-miR-495-3p
- mmu-miR-668-3p
